# Lymphoma, Follicular

Organism: Homo sapiens
Source: Harmonizome dataset CTD Gene-Disease Associations
Set type: disease
Association: gene-disease associations by manual literature curation
Measurement: association by literature curation

Genes (13):
- BCL2 (BCL2 apoptosis regulator)
- CREBBP (CREB binding lysine acetyltransferase)
- FL1 (Follicular lymphoma, susceptibility to, 1)
- IFNA2 (interferon alpha 2)
- KMT2D (lysine methyltransferase 2D)
- TNFAIP3 (TNF alpha induced protein 3)
- MYD88 (MYD88 innate immune signal transduction adaptor)
- MTHFR (methylenetetrahydrofolate reductase)
- EZH2 (enhancer of zeste 2 polycomb repressive complex 2 subunit)
- EBF1 (EBF transcription factor 1)
- KDSR (3-ketodihydrosphingosine reductase)
- TYMS (thymidylate synthetase)
- MTR (5-methyltetrahydrofolate-homocysteine methyltransferase)

Link: http://ctdbase.org/detail.go?type=disease&acc=MESH:D008224
